# platelet degranulation (GO:0002576)

Organism: Homo sapiens
Source: miEAA, GO Annotations indirect mature

microRNAs (90):
hsa-miR-125b-5p, hsa-miR-4668-5p, hsa-miR-143-5p, hsa-miR-4452, hsa-miR-4731-3p, hsa-miR-6732-5p, hsa-miR-300, hsa-let-7b-3p, hsa-miR-3923, hsa-let-7i-5p, hsa-miR-4278, hsa-miR-5693, hsa-miR-466, hsa-miR-378a-3p, hsa-miR-6805-5p, hsa-miR-8064, hsa-let-7e-5p, hsa-miR-155-5p, hsa-miR-153-5p, hsa-miR-3652, hsa-miR-7-2-3p, hsa-miR-15b-5p, hsa-let-7f-5p, hsa-miR-3913-5p, hsa-miR-5696,
hsa-miR-6794-5p, hsa-miR-564, hsa-miR-183-3p, hsa-miR-548c-3p, hsa-let-7a-5p, hsa-miR-548v, hsa-let-7b-5p, hsa-miR-6499-3p, hsa-miR-3924, hsa-miR-1277-5p, hsa-miR-4659a-3p, hsa-miR-3148, hsa-miR-3180-5p, hsa-miR-105-5p, hsa-miR-98-5p, hsa-miR-32-3p, hsa-miR-324-5p, hsa-miR-23b-3p, hsa-miR-4659b-3p, hsa-let-7c-5p, hsa-miR-205-5p, hsa-miR-628-5p, hsa-miR-10b-3p, hsa-miR-525-5p, hsa-miR-664b-3p,
hsa-miR-6875-3p, hsa-miR-222-3p, hsa-miR-579-3p, hsa-miR-450a-1-3p, hsa-miR-4330, hsa-miR-4458, hsa-miR-504-3p, hsa-miR-7-1-3p, hsa-miR-4801, hsa-miR-4666a-3p, hsa-miR-4643, hsa-miR-6513-5p, hsa-miR-3135b, hsa-let-7f-1-3p, hsa-let-7g-5p, hsa-miR-891a-3p, hsa-miR-625-5p, hsa-miR-1250-3p, hsa-miR-187-5p, hsa-miR-16-5p, hsa-miR-4430, hsa-miR-4716-3p, hsa-miR-381-3p, hsa-miR-7853-5p, hsa-miR-25-3p,
hsa-miR-520a-5p, hsa-miR-4789-3p, hsa-miR-122-5p, hsa-miR-221-3p, hsa-let-7a-3p, hsa-miR-4500, hsa-miR-4639-3p, hsa-miR-98-3p, hsa-miR-6794-3p, hsa-miR-3122, hsa-let-7d-5p, hsa-miR-5698, hsa-miR-1304-3p, hsa-miR-1-3p, hsa-miR-544a
